Relations of Homo sapiens CCNB2 in MSigDB transcription factor motif sets, through Pathway Commons

CCNB2 has its expression controlled by HNF4A.